Organism: Mus musculus
Source: Alliance of Genome Resources disease annotations
Evidence codes: IEA electronic annotation; TAS traceable author statement

Associated genes (3):
- Ctla4 (cytotoxic T-lymphocyte-associated protein 4): implicated via orthology, IEA based on CTLA4 (Hsa)
- Myd88 (myeloid differentiation primary response gene 88): implicated, TAS (Myd88<em1.1Rsky>) PMID:33343574
- Nefh (neurofilament, heavy polypeptide): implicated via orthology, IEA based on NEFH (Hsa)

Further genes annotated to more specific terms (2):
Il1a, Il1rn

Disease: monoclonal gammopathy of uncertain significance
A blood protein disease that is characterized by the presence of an abnormal protein called monoclonal protein in the blood.
Identifier: DOID:7442
Synonyms: benign monoclonal gammopathies; benign monoclonal gammopathy; MGUS; monoclonal gammopathy of undetermined significance
Parent terms: is a plasma cell neoplasm; is a Paraproteinemias; is a Hypergammaglobulinemia
Child terms with annotated genes: Schnitzler syndrome (2)
